# neuron spine (GO:0044309)

Organism: Rattus norvegicus
Source: miEAA, GO Annotations indirect mature

microRNAs (1):
rno-miR-17-5p
